# Idiopathic Generalized Epilepsy 19

Organism: Rattus norvegicus
Source: Rat Genome Database disease ontology annotations
Evidence codes: ISO sequence orthology

An autosomal dominant seizure disorder characterized by onset of variable types of seizures in the first two decades of life conferred by heterozygous mutation in the USP25 gene on chromosome 21q11.

Genes annotated directly (1):
- Usp25 (ubiquitin specific peptidase 25): ISO from ClinVar PMID:25741868 | susceptibility, ISO from OMIM

Identifier: DOID:9009280
Synonyms: EIG19
Parent terms: is a Idiopathic Generalized Epilepsy
